Organism: Mus musculus
Source: DIANA-TarBase v9

Targets supported by HITS-CLIP (2):
Arhgap1, Trio

microRNA: mmu-miR-7649-3p
